Kinase: EPHB1 (EPH receptor B1)
Organism: Homo sapiens
Source: KEA3, PhosD.All library
Content: substrates predicted by PhosD

Predicted substrates (7):
- MAPK14 (mitogen-activated protein kinase 14)
- PRKCG (protein kinase C gamma)
- PASK (PAS domain containing serine/threonine kinase)
- EPHB1 (EPH receptor B1)
- MAPK9 (mitogen-activated protein kinase 9)
- MAPK8 (mitogen-activated protein kinase 8)
- HLCS (holocarboxylase synthetase)
